Organism: Homo sapiens
Source: ChEA3 tissue library, brain
Content: genes co-expressed with the factor in samples of this tissue

Co-expressed genes (300):
KLRD1, ZC3H11D, TOGARAM2, KCNK6, TNFRSF9, KCNE4, GALR1, PDE6A, RP11-307A17.2, PARP15, CFAP69, CA5A, HTN1, CYSLTR1, TRIM72, SLFN12L, CTCFL, TCF23, FBXO48, MYLK3, TCAF2, NIBAN3, HCAR1, KIR3DX1, RP11-10O17.1,
REXO1L1P, PKD1L2, KYNU, RP11-286N22.8, TMEM212, POLR2J3, GGT6, RP11-153M7.3, TMEM236, HNRNPA1P54, ARHGAP15, RP11-749H20.3, SPN, RASEF, CCDC122, NCMAP, LRRC74B, SACK1F, MARCKSL1P2, C5AR2, AKR1B15, GADL1, F2RL3, RP5-1000K24.2, TLCD2,
ZBTB8B, HELB, PRRG4, USHBP1, LDHAL6CP, RDH16, NANOG, ANKLE1, CABP4, SPATA6L, SIGLEC10, ZNF793, PTPN7, RNF125, CYP3A5, RP11-568K15.1, ACOT11, RP11-169L17.3, SLC35A3, ZNF554, OLA1P3, LINC02898, ADGRE2, PGBD4, CCDC125,
GSDMA, ADGRF1, C4orf36, SAG, SLC25A45, PTGIR, ASB3, ACSM2A, ZNF891, KCNA7, HSD17B2, AC008072.1, SLC30A2, AMD1P4, UGT1A1, WDPCP, MPV17L, C4BPB, CCL28, DELEC1, WTIP, TSLIG3C, KLRK1, ZNF26, OPRD1,
CYB5R5, SULT1B1, C2orf81, ALPK1, TRIM73, MDM4, EYS, UGT2A1, TRAPPC3L, OR7D2, CLN5, MR1, CTD-2554C21.2, CNKSR3, TPH2, TMPRSS4, CRX, SLC9A4, CASP10, FCAR, ZNF774, PCDHA4, ACKR2, AP002962.1, POTEC,
NOS1, ZNF471, IL12RB1, NUGGC, SHISA9, NXNL2, ZNF665, RP1-76C18.1, CTC-281F24.3, RPS6KA5, CASP14, TRA2A, SLC22A25, C6orf132, SHISAL2A, RP11-455G16.1, CATSPERB, ATP8B3, ABCA9, SLC25A16, CRACR2A, GLB1L3, SCIN, SH2D3A, IYD,
CLN3, GSTO2, ATP10B, TMEM182, TBC1D32, CHST12, SLC14A2, ZC3H12D, POU2AF1, LRRC57, GABPB2, FAM221A, SEC14L6, CFLAR, XAF1, ADH4, TIGD1, AC156455.2, AC073065.3, FCRL5, ASTN2, MEFV, MTO1, EFCAB3, HTN3,
RGPD5, AL023806.1, KLHL33, ADAMTSL3, ANKS4B, ITK, RP11-386I23.1, WFDC1, SPTLC3, TRIM38, ZNF716, GTF2IP7, TECRL, CFAP221, NPFFR1, CA5B, CDKL1, OPRM1, G6PC1, LY9, CHST5, RP11-515E23.1, TOR1AIP2, MCOLN2, DAAM1,
OTUD6A, FCN1, OCLN, FRK, RP11-536C10.3, MORC4, STK3, FAM228B, AL365202.1, RP11-229P13.2, RP11-15G8.1, ACSM2B, SLC15A1, LCLAT1, CSPG4P12, L2HGDH, PLIN5, GBP4, PPP5D1P, ZNF969P, PTBP2, C2CD3, ZNF562, IL21R, TMEM154,
GIPR, TPTEP1, FUT2, OPHN1, DYNAP, STRN3, C1orf167, ZNF785, ZNF670-ZNF695, HTRA4, CCDC30, SERPINA10, TAF8, TNRC6B, DENND2C, GSG1, WHAMMP3, SLC5A1, MYCBPAP, CATSPERG, RP11-484L7.2, FBXO15, FYB2, CYP1A2, PDE4C,
FAM241A, ZNF286A, FMO5, MYOM3, KCNJ5, GCSAML, RP11-44F14.1, FAM110D, MMS22L, ABCA6, RSPH3, NMNAT1, MRPS17P1, LHFPL5, TNFAIP8, RP11-526A4.1, PINLYP, RP11-153I24.5, IDO2, HLA-DQA1, CFAP107, HERC2P5, SNX29P2, MEIOC, LRRC2,
CYP4F8, HERC2P8, CHP2, C1orf56, FFAR4, GCNT3, TSPAN10, DOCK8, AGO3, CIROZ, CCDC200, SLC47A1, CRLF3, MCOLN3, INTU, PCDHB1, NLRP12, STAG3L3, SPIB, ARL17B, CD84, TMEM40, MOGAT3, AC016712.1, CNOT9

Transcription factor: IKZF3 (IKAROS family zinc finger 3)
